# ZC3H11A ES-E14 mm9

Organism: Mus musculus
Source: Enrichr library ENCODE TF ChIP-seq 2015
Set type: target genes near binding peaks of a transcription factor in ChIP experiments
Resource: http://genome.ucsc.edu/ENCODE/downloads.html

Genes (949):
Xtbd1, Mir1893, 1700003M07Rik, BC024582, Ppm1j, Mrpl52, Ppm1l, Gli1, Megf10, Notum, Sfrp2, Guca1b, 4930524O08Rik, Ccny, Setd1a, Efna1, Trpm5, Zfp786, Rprm, Psg16, Fhod3, 4933422A05Rik, Npbwr1, Gata3os, 4833412C05Rik,
Cyp7b1, Fgd6, Tshr, Ccin, Brf1, A830018L16Rik, Btbd10, Tnfrsf21, Aldh8a1, Basp1, Tmem270, Tango6, Npr1, Rpp14, Cpe, 2900097C17RIK, Gpr139, Vav2, Ube2q1, Ggnbp2, Adamts16, Gnai3, Pcdhga11, Nrxn2, Rab27a,
Iah1, Scd2, Slc7a7, Rtl9, Arf5, Man2b2, Tbx3os2, Ovca2, Dpysl3, Pycr3, Sema5a, Map4k5, Vta1, Gimap8, Zfp692, Vwce, Ferry3, Nrp2, Slc5a8, Kif17, Slx9, Gh, Iscu, Ago2, Zbtb46,
Atl1, Tgfb3, Nifk, Rassf5, Fimp1, Or10q3, Inhba, Col23a1, C2cd4d, Adam6b, Sh3rf3, Catip, Npff, Sfswap, Lsm11, Col14a1, Alg10, Snrpe, Cpne4, Lif, Crebl2, Parp3, Rhbdf2, Arl1, Pdxdc1,
2610005L07Rik, Cdk20, Letmd1, Plbd2, Ptpru, Adra2a, Snx15, Tdrd12, Nfkb2, Tmtc2, Fbxo8, Deptor, Slc2a1, Parm1, Igfbp3, Lrrn3, Pcdhb8, BC039771, Rufy4, Gm9767, Dlx3, Elob, Eif1b, D330023K18Rik, Cnnm2,
Cirbp, Traf5, D330050G23Rik, Sac3d1, Mfn2, Clcn3, Mcidas, Pisd-ps1, Rabac1, Ttc21b, Pola2, Telo2, Tekt4, Klhl12, Atp9a, Nemp1, C1s2, Fyb2, 4930503O07Rik, Brsk2, Tcerg1l, Trim63, Fes, Dsel, Dclre1a,
Ppifos, Cblc, C1qc, Scara5, Trpv2, Cmss1, A730008H23Rik, Rbm7, Kctd18, Timcc, Gm5617, Epb41l4a, Klhdc8b, Kif23, Commd7, Adamtsl2, Slco3a1, Cnnm3, Agk, Ccdc83, 4930432J09Rik, Zfp52, Mir5126, A630001G21Rik, Ccdc71,
Socs3, Slit3, Flacc1, Rps14, Ybx2, Pigyl, Or2y8, Twf2, Tex54, Nop9, Tmem138, Rnf43, Rps19bp1, Cemip, Usf2, Tmem191, Anp32a, Ahi1, 2010003K11Rik, Cuedc2, Chtop, A930015D03Rik, 9530082P21Rik, Ess2, Opn5,
Zfp764, Ercc1, Abca15, Cacna1s, Tmed5, Myc, Mapkapk3, Hnrnpul1, Sptssb, Ablim3, Mir449c, Rnf139, Gm19897, Ankrd39, Zbtb45, Mttp, Ramp1, Dipk1a, E030013I19Rik, Or52n4b, Tkfc, Fntb, Gm15706, Aox1, Cry1,
Mecr, 9330182O14Rik, Mettl2, Olfml3, Fam98c, Slc25a45, Pfn4, Ppp1r37, Nckipsd, Erich2, Ankrd13b, Sorbs2os, Rpl18a, MIR193, Aanat, Or2w25, Bnip2, Adgrb1, Tjp3, 1700110K17Rik, Platr5, Scnn1g, Tafa2, Rbm17, Snhg18,
Cpz, Mir101c, Bcl2l1, Cntrl, Gm15663, E330013P04Rik, Smtnl2, Dhx58, Kctd16, Pdzd9, MIR1965, Top6bl, Miso1, Mir759, Fdxacb1, 1700069L16Rik, Dpysl5, Lmod3, Ror2, 1700049E22Rik, Gnpda1, Nme8, Gpr107, Nedd4l, Ndufv1,
Cyp19a1, Ca14, Smim33, H2ac13, Exd1, Adam32, 9530026F06Rik, Epb41l5, 2810404M03Rik, Slc12a3, Gtf3c5, Mgat5b, Mir3058, AU022754, Itgb6, Cipc, Plk2, Kras, A730043L09Rik, Cnr1, 0610040F04Rik, Fxyd3, Tfap2c, Dock5, B3gat2,
Cyb561a3, Meak7, Chct1, Mrgpre, Sost, Asic1, Dnmt3b, Selenok-ps1, Yif1a, Jagn1, Fgfr2, Upk2, Rybp, Bmal1, Cdk11b, Drd1, CK137956, Spata20, Slc22a14, D730005E14Rik, Alox8, L1td1, Itih1, Ccdc71l, Nbn,
Clu, Zfp827, Cbx6, Nsfl1c, Irak2, 6030407O03Rik, Rbm4b, Grin2a, Acbd4, Nceh1, Cdc42ep2, Ctdsp1, Rad51d, Eif3f, Med23, Cox6a2, Afmid, Scgb1c1, Mir3065, Adra1d, Mcm5, Sec14l5, Bcl6b, Csf2ra, Islr2,
Hsd3b7, Rnf181, Lactbl1, Pts, Grik4, Psmc3, Mir1843a, Ngdn, Gprc5b, Celsr2, Lgr6, Igfbp4, Nfkbil1, Ect2l, Fam220a, Ppdpf, Trim50, Dusp16, Camk1d, Pde12, Asgr1, Ryr1, Tcea2, Top1mt, Gars1,
Faap20, Btbd16, Ptk2b, Rrp1, Lrrc66, Dgkz, Gypa, Kirrel1, Cfap46, Dtx4, Rnf126, Adprhl1, A330048O09Rik, Tmprss9, Plrg1, Zfp54, Tph2, Cpsf7, Gm5544, Ache, Macrod1, Eldr, Ttc12, Tprg1l, Kif26b,
Arhgap40, Nxph1, Radil, Cers2, Cep44, Kcnq3, Gbp2, Ntf3, Armc8, Vgll4, C330013E15Rik, Hspb9, Zfp663, 1700018F24Rik, Timm9, Rab32, Ahdc1, Etnk1, Cep70, Arid3a, LOC100503496, Gm8439, Klhdc10, Dact3, Or2ag2b,
Cstdc2, Tmem220, Cebpe, Morc1, Elf3, A230108P19Rik, Mtnr1a, Apba1, Sik2, Ccbe1, Gli2, Dhrs3, Gm4925, Brpf1, Wdr18, Nemp2, Stat6, Gins4, Cfap97d1, Ndufaf4, Crybb3, Pcdhac1, P2ry6, Rbm46, Gm4598,
Trappc3, Smc3, Aipl1, 4930543E12Rik, Atosa, Rpp30, Cd6, Zfp251, Plekhg2, 1600029O15Rik, Samd5, Cenpb, Trappc3l, Alox12e, Ncam2, Mycn, H2bc13, 1700063D05Rik, Bcas1os2, Alkbh2, Mus81, Acss2, Dner, Tollip, 2900076A07Rik,
Cox17, Dcaf12l1, L3mbtl3, Bbs1, Fgf13, Tesk2, Scarna3b, Wnt7b, Ptprf, Psg19, Zbtb39, Csnk1a1, Mlf2, Ctu2, Ap1m2, Tmem198, Tdrkh, Ccdc177, Slc60a2-ps2, Mir338, Pisd-ps3, Chpf, 1600014C10Rik, Itga4, Mrpl16,
Ccdc85a, Mir449a, Yipf6, Abca14, Zfp638, Tcp11, Zfp9, Tango2, Pth2r, Gm1943, Rxfp3, Nkain3, Ascl5, C1rl, Ccdc18, Dusp3, Tra2b, Pex10, Smarce1, Gm16023, Gnptab, Gbp3, Fbxo46, 1700028E10Rik, Parl,
Igsf8, Gstm1, Trim69, Ehbp1l1, Sox6, Fbp2, Enc1, Ankrd2, Cd164, Ctxn1, Garem1, H4c11, Glod5, Ms4a19, Cfd, Inafm2, Aadat, Mir466i, Plcb1, Slc22a7, Ephb1, Galnt4, P3h3, Dlx2, Or1ab2,
Lipg, Gm5820, Ltbp4, Rbm14, Atg13, 5730420D15Rik, Zbed5-ps, Npcd, Rad51ap1, Mmp17, Slc52a3, Srrm4, Tmem250, Rubcnl, Galt, Hgfac, 4632415L05Rik, Mrpl17, Mertk, Mc5r, Gzf1, Tor2a, Nlrp14, Asb18, Gng8,
Slco5a1, Fam222a, Tlr2, Or2ad1, Cd276, Piezo1, Ppp2r3c, Dnajc27, Snai3, Pim3, 1700025N23Rik, Map1s, Mtmr9, 1700047G03Rik, Socs2, 2410004B18Rik, Ephb3, Flt3l, Hif1a, Glt6d2, Als2, 1700016P04Rik, Trmt10a, Cc2d2a, Vgll3,
Rgs3, Snx18, Tmem200a, Pepf, Tanc2, Mad2l2, Fam161a, Nxnl2, Scn3a, Slc36a1, Rasd1, Pdxp, Gbe1, Gc, S100a7a, BC048644, Tnfaip8l2, Arhgef16, Oxtr, Fbl, Npy1r, Poc1b, Nucks1, Col1a2, Plcd3,
Efnb2, Gm9920, Lgi4, Ntn5, Mir760, Gcc1, B4galt7, Timm22, Endov, Trnt1, Adra2b, Ccdc110, Ptger3, Dnajb5, Ifitm3, Cthrc1, Nfatc4, Plxdc1, Hs3st2, Arrdc3, 1700016L04Rik, Nfil3, Cdh10, Jun, Chp1,
Chd9, Adamts5, 4930478P22Rik, Bcr, Eprn, Artn, Crym, Rapgef1, Ptpre, Sox2, Cops8, Ggct, Gm5468, Dazap2, Mir449b, Rpl24, Yju2b, Ppwd1, Cep164, Pear1, Hoxd3os1, Nhlrc2, Bhlhe40, Crh, Fam228b,
Apob, Rnasel, Errfi1, Tk1, Rgs20, 4933432I09Rik, Tspan1, Ccdc88c, Cxcl12, Rab11fip4os1, Epha4, Cfap68, Clec4g, Sema5b, Klc2, Mettl21a, Extl3, Rhof, Lrrc4c, Klhl22, D630041G03Rik, Ajap1, Bltp2, Arid2, Aox3,
Tspyl1, Pop5, Ahrr, Zfp768, Raf1, Senp3, Zfp639, Cgnl1, Pgcka1, Zswim7, Eif4g2, Ankrd6, Cntnap4, Wwox, Tmem14a, Slc35f1, Dhx8, AW495222, Gm19299, Bdh2, Ahcyl1, Rrp9, Foxq1, Gadd45b, Gm6525,
A730017L22Rik, 2700049A03Rik, Adamts8, Vim, Rnf150, Sh3bp5, Snrnp35, Gm18409, Rgs9, Gng3, 1700045H11Rik, Pierce1, Kif26a, Apmap, Sdhaf2, Sema6a, Fam89b, Nup133, Gm17762, Sdc3, Cenpw, Arhgap9, Gm12070, Crls1, Tns1,
4931408D14Rik, Gm13031, Foxs1, Wnt7a, Nek8, Med11, Cdc42bpg, Rfc4, Ca2, Htr1a, Mcmbp, Tbata, Snai2, Krtcap2, Serpinb9, Ercc5, Best1, Tlcd1, Phf8, Tbc1d14, Scn5a, Erap1, Ryr2, Mical2, Mllt1,
Tomm40l, Ndufa6, Hnrnpll, Snx33, Wif1, Stra8, Socs1, Cntfr, Itln1, Col13a1, Lrfn2, Trim46, Mir129-1, Abt1, Mst1r, Myo7a, Mafb, Ttc19, Idnk, Matn2, Egln3, Fndc8, Hs3st3b1, Prrg4, Ap1m1,
Rerg, Fam171a1, Flnb, Csdc2, 2010204K13Rik, Tead1, Rasgef1a, Vegfa, Dusp23, Cdh23, Ube4a, Gnas, Pyroxd1, Dip2b, Galnt10, Kcnh1, 9330175M20Rik, 4930471M09Rik, P2rx1, B230206H07Rik, Pcdhb19, Katnbl1, Sorcs2, Krabd3, Galp,
Tpbgl, Tnni3, Kcnj6, Casp2, Cand2, Atrn, Cyct, Bscl2, Mir1199, Pigv, Gucy1b2, Cibar2, Myog, Fthl17f, Zfp704, Kmt2b, Tmem42, Nhp2, Kctd7, Capn8, Apobec3, Rbm46os, Pou2f2, Pcdha12, Ina,
Zfat, Mei4, Steap1, Rac3, Gm1720, Zfp420, Cep55, Marcks, Efnb1, Cdk6, Rnf207, Npl, C330022C24Rik, Atp6v1g2, Raph1, 9330179D12Rik, Setmar, Ppp1r3c, Enho, Gm7168, Apeh, Stx5a, Plxna1, Fbln5, Esr2,
Mycl, Tinf2, Harbi1, Itga8, Tmc5, Cfap100, 1700016H13Rik, Mnd1, Tesk1, Cnot2, Pcdhga12, Gata3, Trim45, Mir3086, Dhrs1, Alcam, Cenpc1, Hjurp, Tbc1d7, Idua, Rbm28, BC026585, Ghr, Samd9l, Mir187,
Reep4, Mir1897, Hebp2, Ube2g2, Rnd3, Grin2b, Ggt7, Ap4e1, Cyp17a1, Tex19.1, Pitpnc1, 9530091C08Rik, Tcf7l1, 6030440G07Rik, 1810044D09Rik, Prorp, Slc10a2, Meltf, Spock1, Git1, Pcdh8, Oma1, Tent5a, Snai1, Gfod2,
Comtd1, Ssu72, Tagln, Pianp, Sesn2, Pcdhgb8, Pcmtd2, Lyzl6, Cfl1, Tfam, Ncoa3, Col1a1, AU021063, Gad1, Vezt, Cenpk, Tysnd1, Abca7, Hsd17b6, 2310015A10Rik, Penk, Ceacam1, 2310069B03Rik, Rnf166
